# protein localization to nucleolar rDNA repeats

Organism: Saccharomyces cerevisiae S288C
Source: Gene Ontology annotations
Aspect: biological process
Evidence codes: IMP mutant phenotype

Any process in which a protein is transported to, or maintained at, the rDNA repeats on a chromosome in the nucleolus.

Genes annotated directly (5):
- TOF2 (Tof2p): involved in, IMP PMID:18595708; IMP PMID:19362534
- LRS4 (Lrs4p): involved in, IMP PMID:19362534
- CSM1 (Csm1p): involved in, IMP PMID:19362534
- RPD3 (histone deacetylase RPD3): involved in, IMP PMID:17203076
- FOB1 (replication fork barrier binding protein FOB1): involved in, IMP PMID:19362534

Identifier: GO:0034503
Synonyms: protein localisation to nucleolar rDNA repeats
Parent terms: is a protein localization to chromosome; part of nucleolus organization
